Phenotype: Adrenal gland agenesis
Species: Homo sapiens
Database: Human Phenotype Ontology gene annotations
Description: Absent development of the adrenal gland.
Identifier: HP:0011743
Synonyms: Adrenal agenesis; Congenital absence of the adrenal glands
Parent terms: is a Adrenal gland dysgenesis

Genes with this phenotype in their diseases (2):
- WNT3 (Wnt family member 3): tetraamelia syndrome 1 (OMIM:273395, 1/3)
- WNT4 (Wnt family member 4): SERKAL syndrome (OMIM:611812, 1/2)
